Gene set: hsa-miR-496
Species: Homo sapiens
Database: Harmonizome dataset TargetScan Predicted Nonconserved microRNA Targets
Description: microRNA 496. microRNAs (miRNAs) are short (20-24 nt) non-coding RNAs that are involved in post-transcriptional regulation of gene expression in multicellular organisms by affecting both the stability and translation of mRNAs. miRNAs are transcribed by RNA polymerase II as part of capped and polyadenylated primary transcripts (pri-miRNAs) that can be either protein-coding or non-coding. The primary transcript is cleaved by the Drosha ribonuclease III enzyme to produce an approximately 70-nt stem-loop precursor miRNA (pre-miRNA), which is further cleaved by the cytoplasmic Dicer ribonuclease to generate the mature miRNA and antisense miRNA star (miRNA*) products. The mature miRNA is incorporated into a RNA-induced silencing complex (RISC), which recognizes target mRNAs through imperfect base pairing with the miRNA and most commonly results in translational inhibition or destabilization of the target mRNA. The RefSeq represents the predicted microRNA stem-loop. [provided by RefSeq, Sep 2009] (NCBI Entrez Gene Database, 574454)
Link: http://www.targetscan.org/cgi-bin/targetscan/vert_70/targetscan.cgi?mirg=hsa-miR-496
Set type: microRNA
Association: target gene-microRNA associations predicted using nonconserved miRNA seed sequences
Measurement: association by computational motif search

Genes (256):
CLUL1, TYW1B, CCDC169-SOHLH2, MCOLN3, SLC35A3, GFRAL, AP5M1, TYW1, PELI1, TXNDC9, BCAR3, MCTP1, GARNL3, SOHLH2, RBP3, TBC1D12, CCNB1, NR2C1, FGL1, EXOSC3, ASCC1, MTHFS, PLSCR1, PRKACB, MATN3,
MED29, FAT4, GEMIN8, COL4A5, ST20-MTHFS, GCG, ADPRM, SUMO1, BBS1, ZDHHC13, NIN, PSG2, SETD6, SLC60A1, ZNF136, ACAT2, TMEM126B, DPP8, FSTL5, GABRG1, BZW2, FAM185A, MEP1A, DLX2, ZBTB10,
ITPR1, ZNF41, ANKRD12, UGT2B17, CLDN1, TRPM7, KNG1, RAG2, DNM1, GPRIN3, DSG4, UPP2, NXPE4, ABCE1, VRK1, PMEL, MOXD1, KCNV2, ARL13B, MTOR, DTWD2, MAN1A2, EDN3, IPO11, IFT52,
SLC16A14, RAP2C, TOM1L1, PRSS35, KMT5B, TBR1, CTNNB1, CLEC2A, ARF4, TBC1D9, ZNF441, TMPRSS4, TMX4, SCN3A, C18orf54, ASXL2, ELP3, IL6R, SH3TC2, ITPRID1, RGS18, MTUS1, TMEM14A, FYB2, HMGCLL1,
RPL10, HNRNPA1L2, PAX6, GART, TNFSF14, CRHBP, MRO, ZMYM4, DDX60, TMEM232, DOCK9, NNT, DMXL1, HACD4, UGT2B4, TRIOBP, TRIM44, CCDC43, ATP5MC3, IFIT5, RASSF6, RTN3, CSN2, TMPRSS12, COL8A1,
ZNF18, ALB, THOC7, INTU, CDK1, MANBA, STXBP5, PRXL2C, RAB28, BRAF, GGTLC1, SNED1, CHCHD3, TMEM156, SMARCAD1, FAM228A, FADS1, GPSM2, SUDS3, PPP6C, FUNDC1, SMC1B, WDR20, ZNF804A, LRRIQ3,
SLC30A10, ARHGAP29, YAP1, HNRNPH1, PDK4, CALB1, FAM3C, RSL1D1, B3GALNT1, TAPBP, DAPP1, ANKRA2, SSBP1, ZNF280D, PRKCI, LHFPL5, FAM234B, HIVEP2, STARD3NL, VPS13C, UGT2A3, SLC35A1, SDHC, GABRR1, GPALPP1,
SYDE2, SDHAF3, HSD17B4, KIF20A, TPST2, RIPOR2, SF3A3, ZNF764, ZNF264, ATP5PB, FAM81A, CTSO, ZNF680, SEPHS1, TCHHL1, MANEA, WASF1, DEFB132, PARP1, MEAF6, UNG, ZNF396, EMP1, COLEC10, KLHL8,
SUB1, IRF2, RNF125, ASXL1, CXCL13, GORASP2, ATG2B, LANCL3, AUTS2, B4GALT5, PXT1, MAGI3, EWSR1, RNF32, RSL24D1, VPS4B, BEX4, QRFPR, CEP162, THPO, FCRL4, TMUB2, MIR646HG, CA8, UBE3A,
SLC35A5, IL22RA2, HPSE, HOXC13, GALK2, MTX3, PDE4D, SH3BGR, GPR34, ZC2HC1A, NOC3L, OC90, HSPA13, RGS9BP, MXRA7, NAB1, SIN3A, KITLG, KIF21A, ZNF20, SS18, AMD1, BCKDHA, CYBB, ZNF566,
MCMDC2, PDHA1, ZNF160, APOBEC4, ABCD3, RPE
